type 2 orexin receptor binding
Homo sapiens, Gene Ontology annotations

Binding to a type 2 orexin receptor.

Identifier: GO:0031772
Synonyms: OX2 orexin receptor binding; type 2 hypocretin receptor binding
Parent terms: is a orexin receptor binding
Aspect: molecular function
Evidence codes: IBA biological aspect of ancestor; IEA electronic annotation

Genes annotated directly (1):
- HCRT (hypocretin neuropeptide precursor): enables, IBA; IEA
